CTP salvage
Saccharomyces cerevisiae S288C, Gene Ontology annotations

Any process which produces cytidine 5'-triphosphate (CTP) from derivatives of it, without de novo synthesis.

Identifier: GO:0044211
Synonyms: CTP biosynthetic process via salvage pathway; cytidine 5'-triphosphate salvage
Parent terms: is a CTP biosynthetic process; is a pyrimidine ribonucleotide salvage
Aspect: biological process
Evidence codes: IEA electronic annotation

Genes annotated directly (2):
- DAS2 (putative uridine kinase DAS2): involved in, IEA
- URK1 (uridine kinase URK1): involved in, IEA
